# myosin heavy chain binding (GO:0032036)

Organism: Mus musculus
Source: miEAA, GO Annotations indirect mature

microRNAs (11):
mmu-miR-124-3p, mmu-miR-149-5p, mmu-miR-1896, mmu-miR-1930-5p, mmu-miR-3064-5p, mmu-miR-3085-3p, mmu-miR-320-3p, mmu-miR-343, mmu-miR-3473c, mmu-miR-34b-5p, mmu-miR-760-3p
